Organism: Homo sapiens
Source: DisGeNET, all sources
Class: Congenital Abnormality

Score 0.3 or more (3):
POMT1 POMT2 TMTC3

Score 0.1 to 0.3 (13):
- FKTN (fukutin)
- RXYLT1 (ribitol xylosyltransferase 1)
- FKRP (fukutin related protein)
- CRPPA (CDP-L-ribitol pyrophosphorylase A)
- LAMB1 (laminin subunit beta 1)
- LARGE1 (LARGE xylosyl- and glucuronyltransferase 1)
- TUBB3 (tubulin beta 3 class III)
- B4GAT1 (beta-1,4-glucuronyltransferase 1)
- GMPPB (GDP-mannose pyrophosphorylase B)
- POMGNT1 (protein O-linked mannose N-acetylglucosaminyltransferase 1 (beta 1,2-))
- POMK (protein O-mannose kinase)
- POMGNT2 (protein O-linked mannose N-acetylglucosaminyltransferase 2 (beta 1,4-))
- B3GALNT2 (beta-1,3-N-acetylgalactosaminyltransferase 2)

Score below 0.1, mostly text-mined (7):
- AQP1 (aquaporin 1 (Colton blood group))
- DAG1 (dystroglycan 1)
- TPR (translocated promoter region, nuclear basket protein)
- ZIC3 (Zic family zinc finger 3)
- ADGRG1 (adhesion G protein-coupled receptor G1)
- RIC8A (RIC8 guanine nucleotide exchange factor A)
- ZIC5 (Zic family zinc finger 5)

Disease: Cobblestone Lissencephaly
UMLS: C0431376
